nucleus accumbens
Mus musculus, Enrichr library Mouse Gene Atlas

Set type: genes expressed above or below average in a tissue or tissue sample
Resource: http://biogps.org/downloads/

Genes (383):
2810032G03Rik, 2900022M07Rik, 2900046F13Rik, 2900052N01Rik, 3100002H09Rik, 3110049I03Rik, 4930403O15Rik, 4930570G19Rik, 5031426D15Rik, 5330423I11Rik, 5330430C04Rik, 5730478J17Rik, 5830474E16Rik, 5830490A04Rik, 5930409G06Rik, 6430411K18Rik, 6430709C05Rik, 8030425K09Rik, 9130022E09, 9330156P08Rik, 9430064K01Rik, A530079E22Rik, Abat, Dcc, Ablim2,
Acvr2a, Adamts3, Adcy5, Add2, Adgrb2, Adgrb3, Adgrl3, Adra2c, Ago3, Ajap1, Ajm1, Akap5, Akap8l, Alcam, Ank3, Ankrd63, Anks1b, Apc2, Aplp1, Arel1, Arf3, Arhgap32, Arhgap33, Arnt2, Arpp21,
Asic1, Asic4, Baiap2, BC024814, Bcl11b, Bcr, Btrc, C030015D19Rik, C1qtnf4, C230098O21Rik, C2cd2l, C2cd5, C78760, Ca11, Cacna1b, Cacna2d3, Cacnb1, Cacng4, Caln1, Caly, Camk1g, Camk2b, Camkv, Ccdc106, Ccdc30,
Cdadc1, Cdh4, Cdh7, Cdk17, Cdr1os, Celf2, Celf4, Celf5, Chrm1, Chrm4, Chst10, Cltb, Cnnm1, Cntnap2, Copg2os2, Cplx2, Cpne5, Cpt1c, Cracdl, Crh, Crocc, Crtc1, Crym, Csmd3, Cspg5,
Csrnp3, Ctxn1, Cx3cl1, Cyld, Cyp46a1, D130009B15Rik, D430019H16Rik, D5Buc30e, D930002L09Rik, Dact2, Dbn1, Dclk3, Ddn, Dennd6b, Dgkb, Cit, Dip2c, Dlg2, Dlg4, Dlgap3, Dlk1, Doc2b, Dpf1, Dpp6, Dpy19l3,
Drd1, Drd2, Dusp8, Efnb3, Elapor2, Elmod1, Eny2, Epb41l1, Epha4, Epha8, Erc2, Erich3, Fam110b, Fam184b, Fbxl16, Fgf11, Fgf14, Fkbp1a, Foxp2, Fras1, Gabra2, Gabrb3, Gabrg3, Gad2, Gap43,
Gdap1, Gm10419, Gm10421, Gm10710, Gm14204, Gmcl1, Gnal, Gng7, Gpr101, Gpr12, Gpr6, Gpr75, Gpr83, Gprin3, Gria1, Gria2, Grid1, Grik2, Grik5, Grin1, Grm3, Grm5, Grm7, Gucy1a1, Gucy1b1,
Hexd, Hpcal4, Hras, Hrh3, Htr2c, Htr4, Icam5, Id4, Inf2, Inpp5f, Ints10, Ip6k2, Jph3, Jph4, Kalrn, Kazn, Kbtbd11, Kcnab1, Kcnh1, Kcnip2, Kcnq2, Kcnq5, Kctd1, Khdrbs2, Kifc2,
Kirrel3, Klhl29, Klhl7, Krtap21-1, Lhx6, Lhx8, Lingo3, LOC100502591, LOC100503222, LOC102640985, LOC548102, LOC552873, LOC676974, Lonrf2, Lrrc4c, Lrrn3, Lrrtm3, Lrrtm4, Lzts3, Map2k1, Mapk1, Mark1, Matk, Mchr1, Meg3,
Meis2, Mgat5b, Mink1, Mmp17, Mpped2, Mrps25, Mrtfb, Myt1l, Mzf1, Nanos1, Nat14, Ncdn, Ncs1, Necab2, Nedd4l, Nek2, Neto1, Ngef, Nhsl2, Nkain2, Nlgn3, Nova2, Npas2, Npy5r, Nrsn2,
Nrxn1, Nrxn3, Nsg2, Ntrk2, Nts, ODZ1, Oprk1, Oprm1, Or2bd2, Otof, P4htm, Pak6, Pcdh10, Pde10a, Pde1b, Pde2a, Pde4b, Pde7b, Pde8b, Pdxp, Pdzd2, Pdzd4, Penk, Phactr1, Phactr3,
Phyhip, Pitpnm2, Plekha5, Plppr1, Plppr4, Plxna2, Pnma8b, Pou3f4, Ppp1r1b, Ppp1r2, Ppp1r9a, Ppp2r2c, Ppp2r5d, Ppp3ca, Prkcz, Prrt3, Psd, Psip1, Ptcd1, Ptpn5, R3hdm4, Rab36, Rab40b, Rab6b, Rap1gap,
Rarb, Rasgef1a, Rasl10b, Rem2, Rgs14, Rgs20, Rgs9, Rhbdl3, Ric8b, Rin1, Rnft2, Runx1t1, Ryr3, Samd12, Scn3b, Sdr39u1, Serpina9, Sesn3, Sez6, Sf3b1, Sgsm2, Sh2d5, Shank3, Shc3, Shisa7,
Shisa9, Sik3, Sipa1l1, Slc22a17, Slc2a13, Slc32a1, Slc35d3, Slc35f1, Slc39a2, Slc39a3, Slc4a3, Slc6a1, Slc9a5, Smarcd3, Snd1, Sorcs3, Sowaha, Sox11, Sox8, Spata2l, Sptbn4, Srr, Ssbp4, Sst, Stk32c,
Strip2, Syn3, Syndig1, Syt5, Tac1, Tafa5, Tanc2, Taok1, Tcaf1, Tcerg1l, Thra, Tln2, Tmem191, Tomm70a, Traip, Tram1l1, Trank1, Trim46, Tro, Tspoap1, Tspyl5, Tyro3, Unc13c, Vcf2, Vstm2l,
Wdr13, Wfs1, Zer1, Zfp1003, Zfp2, Zfp827, Zfr2, Zmym3
